# compound 3m [PMID: 32603117]

Organism: Homo sapiens
Source: Probes & Drugs

Targets (8):
- PDE1C (phosphodiesterase 1C): inhibitor; biochemical pActivity 8.54
- PDE5A (phosphodiesterase 5A): inhibitor; biochemical pActivity 6.43
- PDE10A (phosphodiesterase 10A): biochemical pActivity 5.75
- PDE1B (phosphodiesterase 1B): biochemical pActivity 8.54
- PDE4D (phosphodiesterase 4D): inhibitor; biochemical pActivity 6.16
- PDE8A (phosphodiesterase 8A): biochemical pActivity 5.69
- CYP2C9 (cytochrome P450 family 2 subfamily C member 9): biochemical pActivity 5.18
- KCNH2 (potassium voltage-gated channel subfamily H member 2): biochemical pActivity 4.96
